GO term: positive regulation of glucocorticoid biosynthetic process
Species: Mus musculus
Database: Gene Ontology annotations
Description: Any process that activates or increases the frequency, rate or extent of the chemical reactions and pathways resulting in the formation of glucocorticoids.
Identifier: GO:0031948
Synonyms: up regulation of glucocorticoid biosynthetic process; up-regulation of glucocorticoid biosynthetic process; upregulation of glucocorticoid biosynthetic process
Parent terms: is a regulation of glucocorticoid biosynthetic process; is a positive regulation of steroid hormone biosynthetic process
Regulates: positively regulates glucocorticoid biosynthetic process
Child terms with annotated genes: positive regulation of cortisol biosynthetic process (1)
Aspect: biological process
Evidence codes: IEA electronic annotation; IMP mutant phenotype; ISO sequence orthology

Genes annotated directly (3):
- Mc2r (melanocortin 2 receptor): involved in, IEA; ISO
- Nr5a2 (nuclear receptor subfamily 5, group A, member 2): involved in, IMP PMID:16923850; IMP PMID:17670946
- Pomc (pro-opiomelanocortin-alpha): involved in, ISO

Further genes annotated to more specific terms (1):
Wnt4
